GO term: histone H4K8ac reader activity
Species: Caenorhabditis elegans
Database: Gene Ontology annotations
Description: A histone reader that recognizes a histone H4 acetylated at lysine 8.
Identifier: GO:0140055
Parent terms: is a histone H4 reader activity
Aspect: molecular function
Evidence codes: IDA direct assay

Genes annotated directly (1):
- bet-1 (Bromodomain-containing protein bet-1): enables, IDA PMID:20181741
